Organism: Homo sapiens
Source: Enrichr library Rummagene transcription factors
Set type: gene sets mined from supplementary tables of open-access papers
Resource: https://rummagene.com/

Genes (33):
- ARHGAP44 (Rho GTPase activating protein 44)
- ATAD2 (ATPase family AAA domain containing 2)
- CITED4 (Cbp/p300 interacting transactivator with ED-rich tail 4)
- COBL (cordon-bleu WH2 repeat protein)
- CSMD1 (CUB and Sushi multiple domains 1)
- CTPS1 (CTP synthase 1)
- DBN1 (drebrin 1)
- EIF2B3 (eukaryotic translation initiation factor 2B subunit gamma)
- ENPP4 (ectonucleotide pyrophosphatase/phosphodiesterase 4)
- EXOSC2 (exosome component 2)
- FAM181B (family with sequence similarity 181 member B)
- FSCN1 (fascin actin-bundling protein 1)
- GOLT1A (golgi transport 1A)
- HOXC13 (homeobox C13)
- HPRT1 (hypoxanthine phosphoribosyltransferase 1)
- IGFBP5 (insulin like growth factor binding protein 5)
- LAMB1 (laminin subunit beta 1)
- MAMLD1 (mastermind like domain containing 1)
- MATN2 (matrilin 2)
- MFSD1 (major facilitator superfamily domain containing 1)
- NAV2 (neuron navigator 2)
- NECTIN4 (nectin cell adhesion molecule 4)
- PLXNA3 (plexin A3)
- PRKCZ (protein kinase C zeta)
- RTL8A (retrotransposon Gag like 8A)
- RTL8B (retrotransposon Gag like 8B)
- RTL8C (retrotransposon Gag like 8C)
- SERPINB5 (serpin family B member 5)
- SETBP1 (SET binding protein 1)
- SHOC1 (shortage in chiasmata 1)
- SLC40A1 (solute carrier family 40 member 1)
- SLC6A8 (solute carrier family 6 member 8)
- TGM2 (transglutaminase 2)

Gene list: PMC4695334-mmc3.xls-HCC SMAD3 DNA Me-Unnamed 2 SMAD3
Study: PMC4695334
